Organism: Rattus norvegicus
Source: Rat Genome Database disease ontology annotations
Evidence codes: ISO sequence orthology

Genes annotated directly (1):
- Bhlhe41 (basic helix-loop-helix family, member e41): ISO from OMIM

Disease: Familial Natural Short Sleep 1
Identifier: DOID:9007173
Synonyms: BHLHE41-RELATED CONDITION; FNSS1
Parent terms: is a Short Sleep
